Organism: Drosophila melanogaster
Source: Alliance of Genome Resources curated wild-type expression

Genes expressed here (36):
- Wnt2 (Wnt oncogene analog 2): (embryonic stage 7, northern) PMID:1425336
- pyr (pyramus): (embryonic stage 13, RNA in situ) PMID:15075295; (embryonic stage 14, RNA in situ) PMID:15075295
- Fas3 (Fasciclin 3): (embryonic stage 11, in situ reporter) PMID:2558051
- Zasp52 (Z band alternatively spliced PDZ-motif protein 52): (embryonic stage 9, RNA in situ) PMID:18166658
- jing (jing): (embryonic stage, in situ reporter) PMID:8104141; (embryonic stage, RNA in situ) PMID:8104141
- cad (caudal): (extended germ band stage, RNA in situ) PMID:16453641
- Delta (delta): (embryonic stage, transcript expression) PMID:16453806
- amd (alpha methyl dopa-resistant): (embryonic stage 8, RNA in situ) PMID:7729591
- Pax (Paxillin): (embryonic stage 11, RNA in situ) PMID:11179695
- sim (single-minded): (embryonic stage 11, in situ reporter) PMID:17241775; (embryonic stage 10, in situ reporter) PMID:2242162; 4 more
- eve (even skipped): (embryonic stage 12, immunohistochemistry) PMID:2877745; (embryonic stage 12, immunohistochemistry) PMID:2884106
- sqh (spaghetti squash): (embryonic stage 10, immunohistochemistry) PMID:20920606; (embryonic stage 11, immunohistochemistry) PMID:20920606
- hh (hedgehog): (embryonic stage, transcript expression) PMID:1394430
- emc (extra macrochaetae): (embryonic stage 8, RNA in situ) PMID:7956831
- trn (tartan): (embryonic stage 16, northern) PMID:8253267; (embryonic stage 15, northern) PMID:8253267
- 18w (18 wheeler): (embryonic stage, in situ reporter)
- Debcl (Death executioner Bcl-2): (embryonic stage 11, northern) PMID:10684252
- AP-2alpha (Adaptor Protein complex 2, alpha subunit): (embryonic stage, immunohistochemistry) PMID:9285813
- fus (fusilli): (embryonic stage 9, RNA in situ) PMID:11133153
- Rnp4F (RNA-binding protein 4F): (embryonic stage 10, RNA in situ) PMID:8983176
- hry (hairy): (embryonic stage 14, immunohistochemistry) PMID:2612375; (embryonic stage 15, immunohistochemistry) PMID:2612375; 8 more
- byn (brachyenteron): (embryonic stage 8, RNA in situ) PMID:7958884; (embryonic stage 6, RNA in situ) PMID:7958884; 12 more
- otp (orthopedia): (embryonic stage 10, immunohistochemistry) PMID:33213520; (embryonic stage 9, RNA in situ) PMID:33213520
- bin (biniou): (embryonic stage 12, immunohistochemistry) PMID:11804790; (embryonic stage 11, immunohistochemistry) PMID:11804790; 2 more
- Btk (Bruton tyrosine kinase): (embryonic stage 11, RNA in situ) PMID:2129225; (embryonic stage 12, RNA in situ) PMID:2129225; 2 more
- bab1 (bric a brac 1): (embryonic stage 16, in situ reporter) PMID:2827169; (embryonic stage 12, in situ reporter) PMID:2827169; 8 more
- Shark (SH2 ankyrin repeat kinase): (embryonic stage 8, immunohistochemistry) PMID:7892198; (embryonic stage 9, immunohistochemistry) PMID:7892198
- disco (disconnected): (embryonic stage 10, immunohistochemistry) PMID:1901263; (embryonic stage 11, RNA in situ) PMID:1901263
- run (runt): (embryonic stage 10, RNA in situ) PMID:2847961; (embryonic stage 8, RNA in situ) PMID:2847961; 4 more
- lncRNA:CR46450 (long non-coding RNA:CR46450): (embryonic stage 10, RNA in situ) PMID:30393032
- Poxm (Pox meso): (embryonic stage 10, immunohistochemistry) PMID:17942482
- otk (off-track): (embryonic stage 12, immunohistochemistry) PMID:1371458
- arm (armadillo): (embryonic stage 9, protein expression) PMID:2225066
- pnr (pannier): (embryonic stage 8, northern) PMID:7916677
- wg (wingless): (embryonic stage, transcript expression); (embryonic stage, protein expression)
- ths (thisbe): (embryonic stage 14, RNA in situ) PMID:15075295; (embryonic stage 13, RNA in situ) PMID:15075295

Structure: proctodeum
The posterior part of the alimentary canal deriving from the amnioproctodeal invagination of the ectoderm.
Identifier: FBbt:00000440
Parent terms: is a gut section; part of embryonic hindgut
